Transcription factor: HOXD10 (homeobox D10)
Species: Homo sapiens
Database: ChEA3 tissue library, hematopoietic
Content: genes co-expressed with the factor in samples of this tissue

Co-expressed genes (300):
HOXD11, HOXD9, KLK8, VN1R28P, ACTRT2, RP13-77O11.12, MTND4LP20, AC093084.1, IGLJ5, LARP7P4, KRTAP10-13P, OR8D2, RP11-753C18.8, RP11-402P6.9, RP11-448K10.1, RP11-366M4.18, RPS28P1, OR5BN2P, RP11-402P6.15, RP11-710E1.1, AP001425.14, AP3B2, NDUFB9P1, RBMXP2, POU5F1P7,
EPHX4, LINC02914, CDADC1, AC008265.2, TMPRSS15, RP11-41L14.1, DLGAP2, TRAV36DV7, RBM22P13, CCDC140, RARB, ITPRID1, RP11-511B7.1, RP11-123J14.1, CEACAM16, AOX1, ZNF736P2Y, RP11-268G12.2, AK6P2, ZNF705A, ELOA3DP, RP11-338O1.3, RP11-718B12.1, NCKAP1, OR52K2,
PDLIM1P1, RP11-408E5.4, RP13-643D4.1, CRABP2, TSPY13P, TAC1, RP11-340C20.3, OR2Y1, RPL21P50, LRRC34P1, SRIP2, RCC2P1, GGNBP2, GCNT1P2, CETN1, HOXD8, RP11-707M1.9, RP11-402P6.13, RP11-101E5.7, CTD-2384B9.1, SYNDIG1, POM121L4P, SFMBT1, MTCO3P31, COL22A1,
RBMXP4, RP11-678G14.5, COMP, PMP2, INSRR, SIGLEC20P, RP11-15P13.1, ADAD1P2, SPDYE21, RPL9P31, UGT3A1, CIBAR2, APLP1, SPDYE1, COX5BP8, RP11-313E19.1, RP11-322L17.1, CCNG1P1, DPT, SMARCE1P2, UNC5B, SLC45A1, SCG5, TRDN, HSPB6,
ZNF705D, RP11-10F11.3, SRIP3, RP11-756P10.1, GTF2A1L, RBMY2HP, RP3-344J20.1, TSPY12P, RPS27P12, RP11-630H24.4, RP11-419L9.1, AP000351.13, AOPEP, CTD-3051L14.14, PPP2R2DP1, OR2K2, RP11-44K6.5, THY1, WASF5P, UCHL1, AC004837.3, OR8X1P, RP13-75G22.1, TRIM51G, RP11-66C24.1,
ECEL1P3, BPIFA1, PRSS41, CCND1, DUX4L51, SLIT3, RP11-635O16.1, STMP1, C8B, AC009336.19, INA, ADAM20P1, RP11-685B14.3, RP11-598G2.1, HOXC5, GREM1, CYSTM1, RARRES2P7, PIGFP1, CPXM2, OR8B2, OR5B19P, FAIM2, SLC25A18P1, NMNAT2,
OR4A12P, FGL1, AL590762.7, RP1-85D24.3, ANKRD20A10P, CTB-49A3.1, RP11-157K17.5, RP11-415I12.2, RGS6, CCDC80, MAB21L1, RP11-331H2.3, RP6-159A1.2, MAB21L2, SYNDIG1L, EDDM3A, AC009947.5, NEFL, UGT1A4, PFN2, SNAP91, IRX1P1, SPACA4, TH, AC000077.2,
CNTFR, OR2T10, CHGA, TRIM67, RP11-63N3.2, MARCHF11, TFAP2B, CTB-47B8.5, PHYHIPL, CH17-140K24.5, TAGLN3, PHF21B, HRH3, SHC3, L1CAM, RP11-119H12.3, MXRA7, SPDYE6, DDX3P3, HOXD4, CPLX2, STMN2, GAPDHP56, KCNA4, CDK5R2,
CTD-2200P10.1, NSG2, TUB, PCDHB10, RP11-20B24.3, LMOD3, OR4X2, CD248, FAM163B, ZNF670-ZNF695, NRCAM, PRPH, GNAO1, VIM2P, MYCN, VN1R11P, HMX1, SKINT1L, NEFM, SLC18A3, TXNDC2, PHOX2B, RP11-573D15.1, PHOX2A, PTGES3L-AARSD1,
BTF3P11, IGSF9B, PCDHGC3, RGS8, RGS5, TLX2, ANK2, SAMD4A, CELF3, PBX2P1, HAND2, PRAMEF20, C3orf36, OR2B3, PCDHA8, SYT7, NACAD, ADAMTSL1, TSPAN19, SRRM3, MT4, TBX3, PCDHB6, VGF, PNLIPRP1,
PRSS12, AC138035.3, MEX3A, MACO1, NSUN5P1, FABP6, MAP2, DDC, RP11-834C11.12, GRIA2, GAP43, RP1-85D24.2, ELAVL4, MTCO1P31, FAM167A, HOXC8, DPYSL4, CTD-2350C19.5, MTND2P14, VIP, ADAMTS19, MAP1B, MILR1, SCRT2, RIMS4,
DDR2, CCDC89, ADGRA1, ENAH, BDKRB2, HMGN2P16, CIZ1, PLPPR5, KRTAP2-3, SCARF2, MTERF1, CR392000.1, PDCL2, ATP1A3, FHL5, GPC1, RP11-163O19.11, ABI3BP, ZNF648, C14orf132, CEND1, SCG2, RP11-366M4.17, TPBGL, REXO1L2P
